MPRIP
Homo sapiens, miEAA, NPInter mature

microRNAs (110):
- hsa-miR-101-3p
- hsa-miR-106a-3p
- hsa-miR-106b-3p
- hsa-miR-10a-3p
- hsa-miR-10b-3p
- hsa-miR-1197
- hsa-miR-1226-3p
- hsa-miR-1228-3p
- hsa-miR-1249-3p
- hsa-miR-1250-5p
- hsa-miR-125a-3p
- hsa-miR-1271-3p
- hsa-miR-1276
- hsa-miR-1297
- hsa-miR-1302
- hsa-miR-1306-3p
- hsa-miR-136-3p
- hsa-miR-139-3p
- hsa-miR-188-3p
- hsa-miR-1912-3p
- hsa-miR-1976
- hsa-miR-200b-3p
- hsa-miR-200c-3p
- hsa-miR-205-3p
- hsa-miR-20b-3p
- hsa-miR-21-3p
- hsa-miR-2110
- hsa-miR-2114-3p
- hsa-miR-2115-3p
- hsa-miR-218-1-3p
- hsa-miR-219a-5p
- hsa-miR-22-3p
- hsa-miR-25-3p
- hsa-miR-26a-2-3p
- hsa-miR-26b-3p
- hsa-miR-27b-3p
- hsa-miR-296-3p
- hsa-miR-302c-3p
- hsa-miR-30b-3p
- hsa-miR-30c-2-3p
- hsa-miR-30d-3p
- hsa-miR-30e-3p
- hsa-miR-3116
- hsa-miR-3120-3p
- hsa-miR-3142
- hsa-miR-3154
- hsa-miR-3163
- hsa-miR-3184-3p
- hsa-miR-3194-5p
- hsa-miR-320b
- hsa-miR-320c
- hsa-miR-320d
- hsa-miR-323a-3p
- hsa-miR-324-3p
- hsa-miR-328-3p
- hsa-miR-329-3p
- hsa-miR-330-3p
- hsa-miR-362-3p
- hsa-miR-363-5p
- hsa-miR-367-3p
- hsa-miR-369-3p
- hsa-miR-374a-3p
- hsa-miR-374b-3p
- hsa-miR-374c-5p
- hsa-miR-377-3p
- hsa-miR-409-5p
- hsa-miR-421
- hsa-miR-4271
- hsa-miR-4279
- hsa-miR-429
- hsa-miR-4292
- hsa-miR-4297
- hsa-miR-4298
- hsa-miR-4308
- hsa-miR-4310
- hsa-miR-432-3p
- hsa-miR-4429
- hsa-miR-4465
- hsa-miR-451a
- hsa-miR-4782-5p
- hsa-miR-488-3p
- hsa-miR-503-5p
- hsa-miR-5195-3p
- hsa-miR-519d-3p
- hsa-miR-524-3p
- hsa-miR-525-3p
- hsa-miR-526b-3p
- hsa-miR-539-3p
- hsa-miR-548m
- hsa-miR-548u
- hsa-miR-552-3p
- hsa-miR-5688
- hsa-miR-573
- hsa-miR-574-3p
- hsa-miR-590-3p
- hsa-miR-615-3p
- hsa-miR-619-3p
- hsa-miR-624-3p
- hsa-miR-652-3p
- hsa-miR-655-3p
- hsa-miR-665
- hsa-miR-6866-3p
- hsa-miR-7-2-3p
- hsa-miR-760
- hsa-miR-762
- hsa-miR-888-3p
- hsa-miR-890
- hsa-miR-92a-1-5p
- hsa-miR-92b-3p
- hsa-miR-93-3p
